# ZBTB7C (zinc finger and BTB domain containing 7C)

Organism: Homo sapiens
Source: ChEA3 tissue library, upper GI
Content: genes co-expressed with the factor in samples of this tissue

Co-expressed genes (300):
ZBTB7B, TTC22, EVPL, SOWAHB, ALDH3A1, TGM1, SLC6A1, NCCRP1, RNF225, OTOP3, CRYBG2, MAB21L4, RHCG, TRIM29, PROM2, SACK1G, A2ML1, SLURP1, NIBAN2, ADH7, DUOX1, PERP, CA12, PPL, C6orf132,
RAPGEFL1, MAP3K6, NBEAL2, SGPP2, AQP3, PKP3, AC011513.3, SPTBN2, PTK6, CRYBG1, CD24, GRHL3, AKR1B10, PLEKHM1, AC079448.1, UGT1A7, LYNX1, KRT16P1, MPZL2, KRT15, LYPD3, SDC1, DSG3, EPHA2, CYSRT1,
TP53AIP1, PGLYRP3, GJB6, DSP, IL1RN, GIPC1, CLTB, FAT2, GNA15, SEMA4B, IVL, PDZK1IP1, EHF, RP11-61D1.2, EPS8L2, PLEKHA7, KRT13, UGT1A5, NECTIN4, SCNN1A, RP11-757O6.6, CTD-2024I7.1, AHNAK2, CDC42BPG, ABLIM1,
KLK11, EPHA1, DSC3, SERPINB1, RP11-241F15.9, RP11-680L20.1, PLEKHG6, KIAA1217, S100A9, AC114812.9, GLTP, KRT6A, PRSS27, GJB2, VSIG10L, CYP4B1, KLK7, BICDL2, TGM3, SNX18P13, TENT5B, FOSL2, PLA2G4F, CTSD, ANXA11,
SBSN, UGT1A4, AQP7P2, ATP6V0CP1, TFCP2L1, UBE2FP2, IL1R2, LAD1, TMEM154, GBP6, DSC2, GRK6P1, PKP1, SFN, NLRX1, MUC21, PGD, AKR1C2, CERS3, WNK1, PLA2G3, SACK1C, TMPRSS11A, RDH12, DBNL,
GRN, RASAL1, ALOX15B, CTC-470E21.1, RP11-272L13.4, LIPM, TIMM9P1, NECTIN1, FHIP1A, KRT4, HS3ST3A1, PCED1CP, RPL17P11, SERPINB13, CIMAP2, CDKN2B, RASSF5, SBNO2, AL590762.10, S100A14, ARHGAP27, RP11-241F15.3, EPHX3, S100A16, TMEM184A,
RHOV, RELCH, TSPO, IKZF2, PSD4, SEMA3F, SERPINB3, SACK1B, ALS2CL, C15orf62, TMEM79, DNAJC5, JUP, RIPK4, PPP1R13L, BICD2, CLCA2, KIAA1671, PRSS22, UNC5B, TPMTP2, XG, QSOX1, AFDN, RP11-598D12.4,
KRT33A, SDCBP2, KRT6B, ZNF185, SCNN1B, DIO2, SULT2B1, CLCA4, SERPINB12, SLC7A1, KLK13, ITPKC, ACAP3, ITGB7, KLK8, RP11-152F13.13, IL36R, H2AC16, CNOT12, CES2, DUOXA1, GRHL1, ANO7L1, IL20RB, GRB7,
PATJ, HR, PCDH1, RARG, EPS8L1, TTLL12, SDR16C5, SACK1H, IQSEC3P1, ZNF460, TMPRSS11D, CDCA4P2, KRT6C, BNIP3P39, N4BP3, RAB10, RP11-927P21.4, SUSD4, TIAM1, RREB1, ARHGEF4, SPTBN5, NHLH2, TJP3, MTSS1,
TMPRSS4, GPT2, EPHX1, ADGRF4, SPNS2, GGT6, ALDH4A1, RAB3D, ZBTB7A, RP11-536L3.4, NHERF1, MINK1, H3C2, ALDH3A2, OSBPL9P4, BHLHE40, ABTB3, ERBB2, PI3, MAPK13, ESRRA, MXD1, CKMT1B, SERPINB4, TP53INP2,
CRNN, RP11-28B23.1, DVL1, KRT32, FGFR3, LY6D, SPRR2A, GSDMC, TBC1D2, PDZD8, EMP1, SPRR1A, SACK1F, GCSAM, GPR15LG, ZFYVE9P2, KRT16P3, ESRP2, KLK12, MZT1P1, S100A2, RBM47, RPS29P22, TMEM45B, LRRC4,
FUT6, DSG1, MAL, AC114812.10, HSPE1P26, SBF1, RP11-46I1.2, RP11-829H16.5, EPN3, NOTCH3, XDH, TGM5, FBXW5, DUOXA2, TACSTD2, SPRR1B, H2AC11, CAPN14, IFFO2, GAPDHP54, MTAPP2, CALML5, CTNND1, RNF224, CNFN
